# exoccipital bone

Organism: Mus musculus
Source: Alliance of Genome Resources curated wild-type expression
Aspect: anatomical structure

Genes expressed here (168):
- 2310057M21Rik: (TS23, RNA in situ) PMID:21267068
- Abtb1: (TS23, RNA in situ) PMID:21267068
- Acsbg1: (TS23, RNA in situ) PMID:21267068
- Acsm2: (TS23, RNA in situ) PMID:21267068
- Actrt2: (TS23, RNA in situ) PMID:21267068
- Adhfe1: (TS23, RNA in situ) PMID:21267068
- Adk: (TS23, RNA in situ) PMID:21267068
- Aqp1: (TS23, RNA in situ) PMID:21267068
- Asf1b: (TS23, RNA in situ) PMID:21267068
- Bambi: (TS23, RNA in situ) PMID:21267068
- Bhlhb9: (TS23, RNA in situ) PMID:21267068
- C1qtnf2: (TS23, RNA in situ) PMID:21267068
- C1qtnf7: (TS23, RNA in situ) PMID:21267068
- Ccl27a: (TS23, RNA in situ) PMID:21267068
- Ccl27al: (TS23, RNA in situ) PMID:21267068
- Ccn2: (TS23, RNA in situ) PMID:21267068
- Cd248: (TS23, RNA in situ) PMID:21267068
- Cd36: (TS23, RNA in situ) PMID:21267068
- Cd44: (TS23, RNA in situ) PMID:21267068
- Cd59a: (TS23, RNA in situ) PMID:21267068
- Cdh2: (TS23, RNA in situ) PMID:21267068
- Cdkn3: (TS23, RNA in situ) PMID:21267068
- Cfap119: (TS23, RNA in situ) PMID:21267068
- Clec3a: (TS23, RNA in situ) PMID:21267068
- Cngb1: (TS23, RNA in situ) PMID:21267068
- Col19a1: (TS23, RNA in situ) PMID:21267068
- Col20a1: (TS23, RNA in situ) PMID:21267068
- Col27a1: (TS23, RNA in situ) PMID:21267068
- Col9a1: (TS23, RNA in situ) PMID:21267068
- Col9a3: (TS23, RNA in situ) PMID:21267068
- Commd9: (TS23, RNA in situ) PMID:21267068
- Cops5: (TS23, RNA in situ) PMID:21267068
- Crygd: (TS23, RNA in situ) PMID:21267068
- Cul7: (TS23, RNA in situ) PMID:21267068
- Cyfip2: (TS23, RNA in situ) PMID:21267068
- Dct: (TS23, RNA in situ) PMID:21267068
- Deaf1: (TS23, RNA in situ) PMID:21267068
- Eln (elastin): (TS23, RNA in situ) PMID:21267068
- Eme1: (TS23, RNA in situ) PMID:21267068
- Epyc: (TS23, RNA in situ) PMID:21267068
- Erg: (TS23, RNA in situ) PMID:21267068
- Ets2: (TS23, RNA in situ) PMID:21267068
- Extl1: (TS23, RNA in situ) PMID:21267068
- Fam174b: (TS23, RNA in situ) PMID:21267068
- Fam91a1: (TS23, RNA in situ) PMID:21267068
- Fat3: (TS23, RNA in situ) PMID:21267068
- Fkbp11: (TS23, RNA in situ) PMID:21267068
- Fkbp9: (TS23, RNA in situ) PMID:21267068
- Flnb: (TS23, RNA in situ) PMID:21267068
- Foxc2: (TS23, RNA in situ) PMID:21267068
- Foxp1: (TS23, RNA in situ) PMID:21267068
- Frmd8: (TS23, RNA in situ) PMID:21267068
- Fry: (TS23, RNA in situ) PMID:21267068
- Fzd9: (TS23, RNA in situ) PMID:21267068
- Gale: (TS23, RNA in situ) PMID:21267068
- Gpc1: (TS23, RNA in situ) PMID:21267068
- Gprin1: (TS23, RNA in situ) PMID:21267068
- Grem1 (gremlin 1, DAN family BMP antagonist): (TS23, RNA in situ) PMID:21267068
- Gucy1a1: (TS23, RNA in situ) PMID:21267068
- Hip1r: (TS23, RNA in situ) PMID:21267068
- Ifi205 (interferon activated gene 205): (TS23, RNA in situ) PMID:21267068
- Ihh (Indian hedgehog): (TS23, RNA in situ) PMID:9486541
- Il17rc: (TS23, RNA in situ) PMID:21267068
- Kif5a: (TS23, RNA in situ) PMID:21267068
- Klf9: (TS23, RNA in situ) PMID:21267068
- Krt27: (TS23, RNA in situ) PMID:21267068
- Loxl3: (TS23, RNA in situ) PMID:21267068
- Lrrcc1: (TS23, RNA in situ) PMID:21267068
- Ltv1: (TS23, RNA in situ) PMID:21267068
- Lypd10: (TS23, RNA in situ) PMID:21267068
- Matn1: (TS23, RNA in situ) PMID:21267068
- Megf6: (TS23, RNA in situ) PMID:21267068
- Meox2: (TS23, RNA in situ) PMID:21267068
- Mgat2: (TS23, RNA in situ) PMID:21267068
- Mir140: (TS23, RNA in situ) PMID:21267068
- Mir199a-1: (TS23, RNA in situ) PMID:21267068
- Mir199a-2: (TS23, RNA in situ) PMID:21267068
- Mir292: (TS23, RNA in situ) PMID:21267068
- Mir300: (TS23, RNA in situ) PMID:21267068
- Mir331: (TS23, RNA in situ) PMID:21267068
- Mir34b: (TS23, RNA in situ) PMID:21267068
- Mir34c: (TS23, RNA in situ) PMID:21267068
- Mir350: (TS23, RNA in situ) PMID:21267068
- Mir450-1 (microRNA 450-1): (TS23, RNA in situ) PMID:21267068
- Mir450-2: (TS23, RNA in situ) PMID:21267068
- Mir455: (TS23, RNA in situ) PMID:21267068
- Mir470: (TS23, RNA in situ) PMID:21267068
- Mir484: (TS23, RNA in situ) PMID:21267068
- Mir485 (microRNA 485): (TS23, RNA in situ) PMID:21267068
- Mir493: (TS23, RNA in situ) PMID:21267068
- Mir501: (TS23, RNA in situ) PMID:21267068
- Mir503: (TS23, RNA in situ) PMID:21267068
- Mir505: (TS23, RNA in situ) PMID:21267068
- Mir540: (TS23, RNA in situ) PMID:21267068
- Mir615: (TS23, RNA in situ) PMID:21267068
- Mir668: (TS23, RNA in situ) PMID:21267068
- Mir676: (TS23, RNA in situ) PMID:21267068
- Mir697: (TS23, RNA in situ) PMID:21267068
- Mir700: (TS23, RNA in situ) PMID:21267068
- Mir721: (TS23, RNA in situ) PMID:21267068
- Mir742: (TS23, RNA in situ) PMID:21267068
- Mir743b: (TS23, RNA in situ) PMID:21267068
- Mir763: (TS23, RNA in situ) PMID:21267068
- Mir770: (TS23, RNA in situ) PMID:21267068
- Mir93: (TS23, RNA in situ) PMID:21267068
- Mmp13: (TS24, RNA in situ) PMID:7669731
- Mospd2: (TS23, RNA in situ) PMID:21267068
- Ncmap: (TS23, RNA in situ) PMID:21267068
- Ndufb2: (TS23, RNA in situ) PMID:21267068
- Noa1: (TS23, RNA in situ) PMID:21267068
- P3h1: (TS23, RNA in situ) PMID:21267068
- Papss2: (TS23, RNA in situ) PMID:21267068
- Pcdhga12: (TS23, RNA in situ) PMID:21267068
- Pde1b: (TS23, RNA in situ) PMID:21267068
- Pdx1: (TS23, RNA in situ) PMID:21267068
- Pfkfb3: (TS23, RNA in situ) PMID:21267068
- Phospho1: (TS23, RNA in situ) PMID:21267068
- Pik3c3: (TS23, RNA in situ) PMID:21267068
- Plod2: (TS23, RNA in situ) PMID:21267068
- Pop5: (TS23, RNA in situ) PMID:21267068
- Proser2: (TS23, RNA in situ) PMID:21267068
- Psmd9: (TS23, RNA in situ) PMID:21267068
- Qki: (TS23, RNA in situ) PMID:21267068
- Rab11fip4: (TS23, RNA in situ) PMID:21267068
- Ramp1: (TS23, RNA in situ) PMID:21267068
- Rcn2: (TS23, RNA in situ) PMID:21267068
- Ribc2: (TS23, RNA in situ) PMID:21267068
- Rit1: (TS23, RNA in situ) PMID:21267068
- Rnf144b: (TS23, RNA in situ) PMID:21267068
- Runx2: (TS23, RNA in situ) PMID:21267068; (TS26, immunohistochemistry) PMID:15565649
- Scn5a: (TS23, RNA in situ) PMID:21267068
- Sdc4: (TS23, RNA in situ) PMID:21267068
- Shc2: (TS23, RNA in situ) PMID:21267068
- Slc16a4: (TS23, RNA in situ) PMID:21267068
- Slc22a6: (TS23, RNA in situ) PMID:21267068
- Slc26a2: (TS23, RNA in situ) PMID:21267068
- Slc35b2: (TS23, RNA in situ) PMID:21267068
- Smarca4: (TS26, immunohistochemistry) PMID:15565649
- Snx5: (TS23, RNA in situ) PMID:21267068
- Sorbs2: (TS23, RNA in situ) PMID:21267068
- Sost: (TS23, RNA in situ) PMID:14633986
- Sox9 (SRY (sex determining region Y)-box 9): (TS23, RNA in situ) PMID:21267068
- Spats2l: (TS23, RNA in situ) PMID:21267068
- Ssr4: (TS23, RNA in situ) PMID:21267068
- Stk32b: (TS23, RNA in situ) PMID:21267068
- Stk35 (serine/threonine kinase 35): (TS23, RNA in situ) PMID:21267068
- Stk36: (TS23, RNA in situ) PMID:21267068
- Stmn3: (TS23, RNA in situ) PMID:21267068
- Suz12: (TS23, RNA in situ) PMID:21267068
- Svil: (TS23, RNA in situ) PMID:21267068
- Thumpd3: (TS23, RNA in situ) PMID:21267068
- Tm9sf2: (TS23, RNA in situ) PMID:21267068
- Tmed3: (TS23, RNA in situ) PMID:21267068
- Tmsb15l (thymosin beta 15b like): (TS23, RNA in situ) PMID:21267068
- Tnc: (TS23, RNA in situ) PMID:21267068
- Tnfsf12: (TS23, RNA in situ) PMID:21267068
- Tnmd: (TS23, RNA in situ) PMID:21267068
- Tns3: (TS23, RNA in situ) PMID:21267068
- Tox: (TS23, RNA in situ) PMID:21267068
- Trip10: (TS23, RNA in situ) PMID:21267068
- Trmt10a: (TS23, RNA in situ) PMID:21267068
- Trps1: (TS23, RNA in situ) PMID:21267068
- Ttc16: (TS23, RNA in situ) PMID:21267068
- Unc5a: (TS23, RNA in situ) PMID:21267068
- Zc3h7a: (TS23, RNA in situ) PMID:21267068
- Zcchc3: (TS23, RNA in situ) PMID:21267068
- Zfhx3: (TS23, RNA in situ) PMID:21267068
- Zfp932: (TS23, RNA in situ) PMID:21267068

Identifier: EMAPA:18708
Parent terms: is a chondrocranium bone; part of chondrocranium
